Abnormal Myocardial Fiber Morphology MP:0000278
Mus musculus, Enrichr library MGI Mammalian Phenotype Level 4 2024

Set type: genes associated with a phenotype
Resource: http://www.informatics.jax.org/

Genes (108):
- Xirp1 (xin actin-binding repeat containing 1)
- Vav3 (vav guanine nucleotide exchange factor 3)
- Pnpla2 (patatin-like phospholipase domain containing 2)
- Nppb (natriuretic peptide type B)
- Cxadr (coxsackie virus and adenovirus receptor)
- Lama4 (laminin, alpha 4)
- Abcc9 (ATP-binding cassette, sub-family C member 9)
- Cpap (centrosome assembly and centriole elongation protein)
- Gaa (glucosidase, alpha, acid)
- Dmd (dystrophin, muscular dystrophy)
- Clu (clusterin)
- Agtr2 (angiotensin II receptor, type 2)
- Asxl3 (ASXL transcriptional regulator 3)
- Plec (plectin)
- mt-Co1 (cytochrome c oxidase I, mitochondrial)
- Emd (emerin)
- Cybb (cytochrome b-245, beta polypeptide)
- Ctsl (cathepsin L)
- Trex1 (three prime repair exonuclease 1)
- Jarid2 (jumonji and AT-rich interaction domain containing 2)
- Asl (argininosuccinate lyase)
- Egfr (epidermal growth factor receptor)
- Pmm2 (phosphomannomutase 2)
- Slc6a6 (solute carrier family 6 (neurotransmitter transporter, taurine), member 6)
- Ppp1r13l (protein phosphatase 1, regulatory subunit 13 like)
- Myl7 (myosin, light polypeptide 7, regulatory)
- Hadhb (hydroxyacyl-CoA dehydrogenase trifunctional multienzyme complex subunit beta)
- Actc1 (actin, alpha, cardiac muscle 1)
- Ngf (nerve growth factor)
- Akap12 (A kinase anchor protein 12)
- Dusp8 (dual specificity phosphatase 8)
- Jph2 (junctophilin 2)
- Sod2 (superoxide dismutase 2, mitochondrial)
- Ctnna3 (catenin alpha 3)
- Vegfa (vascular endothelial growth factor A)
- Marveld2 (MARVEL (membrane-associating) domain containing 2)
- Hdac2 (histone deacetylase 2)
- Lemd2 (LEM domain containing 2)
- Gas2l3 (growth arrest-specific 2 like 3)
- Hbegf (heparin-binding EGF-like growth factor)
- Myh6 (myosin, heavy polypeptide 6, cardiac muscle, alpha)
- Acadvl (acyl-Coenzyme A dehydrogenase, very long chain)
- Sptbn1 (spectrin beta, non-erythrocytic 1)
- Fxr1 (FMR1 autosomal homolog 1)
- Lep (leptin)
- Bin1 (bridging integrator 1)
- Pepd (peptidase D)
- Xirp2 (xin actin-binding repeat containing 2)
- Itpa (inosine triphosphatase (nucleoside triphosphate pyrophosphatase))
- Prickle1 (prickle planar cell polarity protein 1)
- Lmna (lamin A)
- Cacna1h (calcium channel, voltage-dependent, T type, alpha 1H subunit)
- Nexn (nexilin)
- Ttn (titin)
- Tnnt2 (troponin T2, cardiac)
- Polg (polymerase (DNA directed), gamma)
- THUMPD3-AS1
- Myoz2 (myozenin 2)
- Ube4b (ubiquitination factor E4B)
- Large1 (LARGE xylosyl- and glucuronyltransferase 1)
- Ptcd2 (pentatricopeptide repeat domain 2)
- Pik3cg (phosphatidylinositol-4,5-bisphosphate 3-kinase catalytic subunit gamma)
- Cav3 (caveolin 3)
- Rangrf (RAN guanine nucleotide release factor)
- Chd4 (chromodomain helicase DNA binding protein 4)
- Sgpl1 (sphingosine phosphate lyase 1)
- Bcar1 (breast cancer anti-estrogen resistance 1)
- Map1s (microtubule-associated protein 1S)
- Cdh2 (cadherin 2)
- Esr2 (estrogen receptor 2 (beta))
- Lepr (leptin receptor)
- Acadm (acyl-Coenzyme A dehydrogenase, medium chain)
- Sos1 (SOS Ras/Rac guanine nucleotide exchange factor 1)
- Ryr2 (ryanodine receptor 2, cardiac)
- Ppp3r1 (protein phosphatase 3, regulatory subunit B, alpha isoform (calcineurin B, type I))
- Rbm20 (RNA binding motif protein 20)
- Des (desmin)
- Ate1 (arginyltransferase 1)
- Tmod1 (tropomodulin 1)
- Foxm1 (forkhead box M1)
- Lmod2 (leiomodin 2 (cardiac))
- Trpm2 (transient receptor potential cation channel, subfamily M, member 2)
- Casq2 (calsequestrin 2)
- Mfsd8 (major facilitator superfamily domain containing 8)
- Cap2 (cyclase associated actin cytoskeleton regulatory protein 2)
- Tk2 (thymidine kinase 2, mitochondrial)
- Abl1 (Abl proto-oncogene 1, non-receptor tyrosine kinase)
- Mypn (myopalladin)
- Calr (calreticulin)
- Ighmbp2 (immunoglobulin mu DNA binding protein 2)
- Idua (iduronidase, alpha-L)
- Ppara (peroxisome proliferator activated receptor alpha)
- Vcl (vinculin)
- Tnnc1 (troponin C, cardiac/slow skeletal)
- Med30 (mediator complex subunit 30)
- Tab1 (TGF-beta activated kinase 1/MAP3K7 binding protein 1)
- Aars1 (alanyl-tRNA synthetase 1)
- Lrrc10 (leucine rich repeat containing 10)
- Nebl (nebulette)
- Mybpc3 (myosin binding protein C, cardiac)
- Tnni3 (troponin I, cardiac 3)
- Rps6ka2 (ribosomal protein S6 kinase A2)
- Lamp2 (lysosomal-associated membrane protein 2)
- Tmlhe (trimethyllysine hydroxylase, epsilon)
- RNR2
- Mrgprd (MAS-related GPR, member D)
- Alpk3 (alpha-kinase 3)
- Hey2 (hairy/enhancer-of-split related with YRPW motif 2)
